# temperature homeostasis

Organism: Homo sapiens
Source: Harmonizome dataset GO Biological Process Annotations
Set type: biological process
Association: gene-biological process associations from curated gene annotations
Measurement: association by literature curation

A homeostatic process in which an organism modulates its internal body temperature. (Gene Ontology, GO_0001659)

Genes (27):
- IL1RN (interleukin 1 receptor antagonist)
- ACADL (acyl-CoA dehydrogenase long chain)
- DRD2 (dopamine receptor D2)
- MC3R (melanocortin 3 receptor)
- GPX2 (glutathione peroxidase 2)
- ACADVL (acyl-CoA dehydrogenase very long chain)
- PPARGC1A (PPARG coactivator 1 alpha)
- HTR2A (5-hydroxytryptamine receptor 2A)
- EDN2 (endothelin 2)
- ARRDC3 (arrestin domain containing 3)
- ADRB2 (adrenoceptor beta 2)
- DBH (dopamine beta-hydroxylase)
- CIDEA (cell death inducing DFFA like effector a)
- STAT3 (signal transducer and activator of transcription 3)
- ADRB3 (adrenoceptor beta 3)
- DRD1 (dopamine receptor D1)
- TNFRSF11A (TNF receptor superfamily member 11a)
- FTO (FTO alpha-ketoglutarate dependent dioxygenase)
- PTGER3 (prostaglandin E receptor 3)
- FOXO1 (forkhead box O1)
- IL1B (interleukin 1 beta)
- IL1A (interleukin 1 alpha)
- ADORA1 (adenosine A1 receptor)
- NR1D1 (nuclear receptor subfamily 1 group D member 1)
- NOX3 (NADPH oxidase 3)
- GPX1 (glutathione peroxidase 1)
- ADRB1 (adrenoceptor beta 1)

Link: http://amigo.geneontology.org/amigo/term/GO:0001659
